# regulation of recycling endosome localization within postsynapse

Organism: Homo sapiens
Source: Gene Ontology annotations
Aspect: biological process
Evidence codes: IBA biological aspect of ancestor; IEA electronic annotation

Any process that modulates the frequency, rate or extent of transport or maintenance of location of a postsynaptic recycling endosome within the postsynapse.

Genes annotated directly (1):
- GRIPAP1 (GRIP1 associated protein 1): involved in, IBA; IEA

Identifier: GO:0099158
Parent terms: is a regulation of intracellular transport; is a regulation of synaptic vesicle recycling
Regulates: regulates synaptic vesicle recycling via endosome
